Organism: Gallus gallus
Source: Gene Ontology annotations
Aspect: biological process
Evidence codes: IBA biological aspect of ancestor; IEA electronic annotation

Genes annotated directly (2):
- NETO1 (neuropilin and tolloid like 1): involved in, IBA; IEA
- NETO2 (neuropilin and tolloid like 2): involved in, IBA

Genes annotated directly: involved in, IEA (12):
CACNG2, VWC2, ERBB4, C1QL3, ERBB2, C1QL2, LGI1, LHFPL4, RAPSN, DLG1, CACNG3, DLG2

GO term: neurotransmitter receptor localization to postsynaptic specialization membrane
A process in which a neurotransmitter is transported to, or maintained in, a location within the membrane adjacent to a postsynaptic specialization (e.g. postsynaptic density).
Identifier: GO:0099645
Synonyms: neurotransmitter receptor localisation in postsynaptic specialization membrane
Parent terms: is a protein-containing complex localization; is a receptor localization to synapse; is a regulation of postsynaptic membrane neurotransmitter receptor levels; is a protein localization to postsynaptic specialization membrane
